# erythrocytosis, familial, 6

Organism: Homo sapiens
Source: GenCC gene-disease validity submissions

Genes (1):
- HBB (hemoglobin subunit beta): definitive (autosomal dominant, ClinGen) PMID:1814856 PMID:2272838; strong (autosomal dominant, Genomics England PanelApp); strong (autosomal dominant, Labcorp Genetics (formerly Invitae)) PMID:22821886 PMID:31132167; strong (autosomal dominant, PanelApp Australia) PMID:20301599 PMID:29700171

Identifier: MONDO:0054801
